# ZNF589

Organism: Homo sapiens
Source: miEAA, miRTarBase mature

microRNAs (27):
- hsa-miR-139-3p
- hsa-miR-1827
- hsa-miR-1910-3p
- hsa-miR-219b-3p
- hsa-miR-298
- hsa-miR-302f
- hsa-miR-30b-5p
- hsa-miR-3680-5p
- hsa-miR-3929
- hsa-miR-4478
- hsa-miR-4649-3p
- hsa-miR-4724-3p
- hsa-miR-4768-3p
- hsa-miR-485-5p
- hsa-miR-4999-3p
- hsa-miR-5690
- hsa-miR-6511a-5p
- hsa-miR-665
- hsa-miR-6746-5p
- hsa-miR-6750-3p
- hsa-miR-6771-5p
- hsa-miR-6840-3p
- hsa-miR-6849-3p
- hsa-miR-6884-5p
- hsa-miR-7160-5p
- hsa-miR-7849-3p
- hsa-miR-7977
